Organism: Homo sapiens
Source: Probes & Drugs

Targets (6):
- OPRL1 (opioid related nociceptin receptor 1): agonist; biochemical pActivity 8.72; cellular pActivity 9.52
- OPRD1 (opioid receptor delta 1): agonist; biochemical pActivity 5.54; cellular pActivity 5.54
- GPR183 (G protein-coupled receptor 183): cellular pActivity 5.17
- HRH2 (histamine receptor H2): biochemical pActivity 5.57
- OPRK1 (opioid receptor kappa 1): agonist; biochemical pActivity 6.88; cellular pActivity 6.88
- OPRM1 (opioid receptor mu 1): agonist; biochemical pActivity 7.19; cellular pActivity 7.19

Compound: SCH 221510
